Gemini of Cajal bodies
Bos taurus, Gene Ontology annotations

Nuclear bodies frequently found near or associated with Cajal bodies (also called coiled bodies or CBs). Gemini of coiled bodies, or 'gems', are similar in size and shape to CBs, and often indistinguishable under the microscope. Unlike CBs, gems do not contain small nuclear ribonucleoproteins (snRNPs); they contain a protein called survivor of motor neurons (SMN) whose function relates to snRNP biogenesis. Gems are believed to assist CBs in snRNP biogenesis, and to play a role in the etiology of spinal muscular atrophy (SMA).

Identifier: GO:0097504
Synonyms: Gemini of coiled bodies; Gems
Parent terms: is a nuclear body
Aspect: cellular component
Evidence codes: IBA biological aspect of ancestor; IEA electronic annotation; ISS sequence or structural similarity

Genes annotated directly (4):
- SMN2 (survival of motor neuron 2, centromeric): located in, IEA; ISS | is active in, IBA
- GEMIN7 (gem nuclear organelle associated protein 7): located in, ISS; IEA
- GEMIN6 (gem nuclear organelle associated protein 6): located in, ISS; IEA
- ZPR1 (ZPR1 zinc finger): located in, ISS; IEA

Genes annotated directly: located in, IEA (6):
DDX20 GEMIN2 GEMIN5 GEMIN8 HABP4 NPAT
